# large intestine smooth muscle longitudinal layer

Organism: Mus musculus
Source: Alliance of Genome Resources curated wild-type expression
Aspect: anatomical structure

Genes expressed here (2):
- Acta2 (actin alpha 2, smooth muscle, aorta): (TS28, immunohistochemistry) PMID:37278766
- Carmn (cardiac mesoderm enhancer-associated non-coding RNA): (TS28, knock-in reporter) PMID:34694145

Identifier: EMAPA:37559
Parent terms: is a intestine smooth muscle longitudinal layer; part of large intestine smooth muscle
